GO term: negative regulation of cell cycle
Species: Drosophila melanogaster
Database: Gene Ontology annotations
Description: Any process that stops, prevents or reduces the rate or extent of progression through the cell cycle.
Identifier: GO:0045786
Synonyms: down regulation of progression through cell cycle; down-regulation of progression through cell cycle; downregulation of progression through cell cycle; negative regulation of cell cycle progression; negative regulation of progression through cell cycle
Parent terms: is a negative regulation of cellular process; is a regulation of cell cycle
Regulates: negatively regulates cell cycle
Child terms with annotated genes: negative regulation of cell cycle process (82); negative regulation of mitotic cell cycle (66); negative regulation of meiotic cell cycle (7)
Aspect: biological process
Evidence codes: IBA biological aspect of ancestor; IEA electronic annotation; IMP mutant phenotype; TAS traceable author statement

Genes annotated directly (4):
- Myt1 (Myt1): involved in, IEA
- CG6770 (uncharacterized protein): involved in, IBA
- pum (pumilio): involved in, TAS PMID:11858839
- mnb (minibrain): involved in, IMP PMID:27510975

Further genes annotated to more specific terms (87):
14-3-3epsilon ase asl Aven B52 Brca2 brm Bub1 Bub3 BubR1 Capr Cdc7 Cdk1 CG10177 CG10336 CG11839 CG15602 CG17816 CG43295 CG5181 CG8142 CG9578 CHES-1-like chif Chro
Claspin CycG dap Dsor1 dup E2f2 Egfr esg Fancd2 Fmr1 Gcn2 gpp grp Hus1-like Iml1 l(2)dtl lok Mad Mad1 mad2 mei-41 Mgtor mir-252 mir-8 Mnn1
mor Mos Mps1 mre11 mTor mus101 mus304 mus81 nbs nej Nprl2 pch2 Rad1 Rad17 Rad9 Rbf Rbf2 Rca1 RecQ5 RfC4 Rif1 rod Set8 smo Sos
Spindly Tctp tefu tim timeout trbl Wee1 wg Xpd Z600 Zw10 Zwilch
